EIF4ENIF1
Homo sapiens, miEAA, miRTarBase mature

microRNAs (3):
hsa-miR-652-3p hsa-miR-93-3p hsa-miR-335-5p
